Chaetodipus rudinoris: curated Gene Ontology annotations
Source: UniProt-GOA
Evidence codes: ISS sequence or structural similarity

mitochondrial inner membrane (cellular component, GO:0005743)
- MT-CYB (Cytochrome b): located in, ISS
